Phenotype: hemopericardium
Species: Mus musculus
Database: Mouse Genome Informatics, Mammalian Phenotype annotations of single-gene genotypes
Description: bleeding into the pericardial space
Identifier: MP:0005244
Synonyms: blood in pericardial cavity; haemopericardium; haemorrhagic pericardial effusion; hemorrhagic pericardial effusion; pericardial haemorrhage; pericardial hemorrhage
Parent terms: is a pericardial effusion; is a heart hemorrhage; is a abnormal pericardial cavity morphology

Genes whose perturbation gives this phenotype (46):
- Actn4 (actinin alpha 4): Actn4<tm1a(EUCOMM)Wtsi>/Actn4<tm1a(EUCOMM)Wtsi>
- Adamts3 (ADAM metallopeptidase with thrombospondin type 1 motif 3): Adamts3<tm1b(KOMP)Wtsi>/Adamts3<tm1b(KOMP)Wtsi>
- Ankrd17 (ankyrin repeat domain 17): Ankrd17<tm1.1Yty>/Ankrd17<tm1.1Yty> PMID:19619540
- Braf (B-Raf proto-oncogene, serine/threonine kinase): Braf<tm1Zim>/Braf<tm1Zim> PMID:9207797
- Casp8 (caspase 8): Casp8<tm1Syon>/Casp8<tm1Syon> PMID:12404118
- Cbfb (core binding factor beta): Cbfb<tm1Ppl>/Cbfb<+> PMID:8929537
- Ccm2 (cerebral cavernous malformation 2): Ccm2<Gt(RRG051)Byg>/Ccm2<Gt(RRG051)Byg> PMID:19151727
- Commd9 (COMM domain containing 9): Commd9<Gt(AQ0362)Wtsi>/Commd9<Gt(AQ0362)Wtsi> PMID:26553930
- Cpt2 (carnitine palmitoyltransferase 2): Cpt2<tm1b(KOMP)Wtsi>/Cpt2<tm1b(KOMP)Wtsi>
- Cxadr (coxsackie virus and adenovirus receptor): Cxadr<tm1Rwf>/Cxadr<tm1Rwf> PMID:15864812
- Cyp11a1 (cytochrome P450, family 11, subfamily a, polypeptide 1): Cyp11a1<tm1b(EUCOMM)Hmgu>/Cyp11a1<tm1b(EUCOMM)Hmgu>
- Dsg2 (desmoglein 2): Dsg2<em1Spin>/Dsg2<em1Spin> PMID:36268721
- F2 (coagulation factor II): F2<tm1Sjd>/F2<tm1Sjd> PMID:9636195
- F2r (coagulation factor II thrombin receptor): F2r<tm1Ajc>/F2r<tm1Ajc> PMID:11533492
- Fbn1 (fibrillin 1): Fbn1<tm1Rmz>/Fbn1<tm1Rmz> PMID:9326947; Fbn1<tm2Rmz>/Fbn1<tm2Rmz> PMID:10097121; Fbn1<tm3Rmz>/Fbn1<tm3Rmz> PMID:16407178
- Flt4 (FMS-like tyrosine kinase 4): Flt4<tm1Ali>/Flt4<tm1Ali> PMID:9794766
- Gab1 (growth factor receptor bound protein 2-associated protein 1): Gab1<tm1Thir>/Gab1<tm1Thir> PMID:10779359
- Hacd2 (3-hydroxyacyl-CoA dehydratase 2): Hacd2<tm1b(EUCOMM)Hmgu>/Hacd2<tm1b(EUCOMM)Hmgu> PMID:36693621
- Hand1 (heart and neural crest derivatives expressed 1): Hand1<tm2.1(Hand1)Abfi>/Hand1<tm2.1(Hand1)Abfi> PMID:20737509
- Heg1 (heart development protein with EGF-like domains 1): Heg1<tm1Mlkn>/Heg1<tm1Mlkn> PMID:19151727
- Hopx (HOP homeobox): Hopx<tm1Eno>/Hopx<tm1Eno> PMID:12297046
- Hspg2 (perlecan (heparan sulfate proteoglycan 2)): Hspg2<tm1Ref>/Hspg2<tm1Ref> PMID:10579729
- Itgb8 (integrin beta 8): Itgb8<tm1Lfr>/Itgb8<tm1Lfr> PMID:12050137
- Jup (junction plakoglobin): Jup<tm1Kem>/Jup<tm1Kem> PMID:8954745; Jup<tm1Ruiz>/Jup<tm1Ruiz> PMID:8858175
- l11Jus19: l11Jus19/l11Jus19 PMID:12955145
- Lats2 (large tumor suppressor 2): Lats2<tm1Raz>/Lats2<tm1Raz> PMID:15343267
- Lpar4 (lysophosphatidic acid receptor 4): Lpar4<tm1Sati>/Y PMID:20713964; Lpar4<tm1Sati>/Lpar4<tm1Sati> PMID:20713964
- Mus81 (MUS81 structure-specific endonuclease subunit): Mus81<tm1Esse>/Mus81<tm1Esse> PMID:17293478
- Myh10 (myosin, heavy polypeptide 10, non-muscle): Myh10<ehc>/Myh10<ehc> PMID:29084269
- Naca (nascent polypeptide-associated complex alpha polypeptide): Naca<tm1Dsr>/Naca<tm1Dsr> PMID:21071677
- Pkd1 (polycystin 1, transient receptor potential channel interacting): Pkd1<tm1Rsa>/Pkd1<tm1Rsa> PMID:11593033
- Pkp2 (plakophilin 2): Pkp2<tm1Wbm>/Pkp2<tm1Wbm> PMID:15479741
- Prmt7 (protein arginine N-methyltransferase 7): Prmt7<tm1a(EUCOMM)Wtsi>/Prmt7<tm1a(EUCOMM)Wtsi>
- Rheb (Ras homolog enriched in brain): Rheb<tm1.1Yelg>/Rheb<tm1.1Yelg> PMID:21321084
- Rtel1 (regulator of telomere elongation helicase 1): Rtel1<tm1Pml>/Rtel1<tm1Pml> PMID:15210109
- Runx1 (runt related transcription factor 1): Runx1<tm1Spe>/Runx1<tm1Spe> PMID:8622955; Runx1<tm1Dow>/Runx1<tm1Dow> PMID:8565077; Runx1<tm1Sata>/Runx1<tm1Sata> PMID:10943840; 4 more
- Ssr2 (signal sequence receptor, beta): Ssr2<tm1b(EUCOMM)Wtsi>/Ssr2<tm1b(EUCOMM)Wtsi>
- T (brachyury, T-box transcription factor T): T/T
- Tcf21 (transcription factor 21): Tcf21<tm1Jrt>/Tcf21<tm1Jrt> PMID:10572052; Tcf21<tm2Eno>/Tcf21<tm2Eno> PMID:22573622
- Tdg (thymine DNA glycosylase): Tdg<tm1.1Abc>/Tdg<tm1.1Abc> PMID:21722948
- Tgfbr1 (transforming growth factor, beta receptor I): Tgfbr1<tm1.1Hcd>/Tgfbr1<+> PMID:24355923
- Tgfbr2 (transforming growth factor, beta receptor II): Tgfbr2<tm1.1Hcd>/Tgfbr2<+> PMID:24355923
- Tmsb4x (thymosin, beta 4, X chromosome): Tmsb4x<tm1Prri>/Tmsb4x<tm1Prri> PMID:22723298
- Wasf2 (WASP family, member 2): Wasf2<tm1Tta>/Wasf2<tm1Tta> PMID:12879075
- Wt1 (WT1 transcription factor): Wt1<tm1Jae>/Wt1<tm1Jae> PMID:8395349; Wt1<tm1Mlh>/Wt1<tm1Mlh> PMID:18040647
- Xiap (X-linked inhibitor of apoptosis): Xiap<tm1Vdr>/Xiap<tm1Vdr> PMID:22327219
